Organism: Mus musculus
Source: Alliance of Genome Resources curated wild-type expression
Aspect: anatomical structure

Genes expressed here (73):
- Abce1 (ATP-binding cassette, sub-family E member 1): (TS23, RNA in situ) PMID:21267068
- Adgre1 (adhesion G protein-coupled receptor E1): (TS21, immunohistochemistry) PMID:9770485
- Aimp1 (aminoacyl tRNA synthetase complex-interacting multifunctional protein 1): (TS21, RNA in situ) PMID:9770485; (TS21, RNA in situ) PMID:11232242
- Alpl (alkaline phosphatase, liver/bone/kidney): (TS23, RNA in situ) PMID:21267068
- Ank (progressive ankylosis): (TS23, RNA in situ) PMID:12056852
- Arf4 (ARF GTPase 4): (TS23, RNA in situ) PMID:21267068
- Arfgap1 (ARF GTPase activating protein 1): (TS23, RNA in situ) PMID:21267068
- Bcl11b (B cell leukemia/lymphoma 11B): (TS22, immunohistochemistry) PMID:25511173
- Bglap (bone gamma carboxyglutamate protein): (TS23, RNA in situ) PMID:22547067
- Bglap2 (bone gamma-carboxyglutamate protein 2): (TS23, RNA in situ) PMID:22547067
- Bmp2 (bone morphogenetic protein 2): (TS22, RNA in situ) PMID:24417671; (TS23, RNA in situ) PMID:22547067
- Bmp4 (bone morphogenetic protein 4): (TS23, RNA in situ) PMID:22547067; (TS22, RNA in situ) PMID:24417671; 1 more
- Bmp7 (bone morphogenetic protein 7): (TS22, RNA in situ) PMID:24417671
- Cadm1 (cell adhesion molecule 1): (TS23, RNA in situ) PMID:21267068
- Cdh2 (cadherin 2): (TS23, RNA in situ) PMID:21267068; (TS22, immunohistochemistry) PMID:24417671; 1 more
- Ceacam1 (CEA cell adhesion molecule 1): (TS23, RNA in situ) PMID:2133556; (TS21, RNA in situ) PMID:2133556
- Col19a1 (collagen, type XIX, alpha 1): (TS23, RNA in situ) PMID:21267068
- Creb3l1 (cAMP responsive element binding protein 3-like 1): (TS23, RNA in situ) PMID:21267068
- Dlx5 (distal-less homeobox 5): (TS20, RNA in situ) PMID:29852132; (TS20, RNA in situ) PMID:17693062; 3 more
- Dnaaf2 (dynein, axonemal assembly factor 2): (TS23, RNA in situ) PMID:21267068
- Efna2 (ephrin A2): (TS21, immunohistochemistry) PMID:34878091
- Eif2b1 (eukaryotic translation initiation factor 2B, subunit alpha): (TS23, RNA in situ) PMID:21267068
- Eya1 (EYA transcriptional coactivator and phosphatase 1): (TS21, RNA in situ) PMID:31351040
- Fgfr1 (fibroblast growth factor receptor 1): (TS23, RNA in situ) PMID:10704861; (TS22, RNA in situ) PMID:10704861
- Fgfr2 (fibroblast growth factor receptor 2): (TS20, RNA in situ) PMID:17693062; (TS22, RNA in situ) PMID:10704861; 4 more
- Fgfr3 (fibroblast growth factor receptor 3): (TS23, RNA in situ) PMID:10704861; (TS22, RNA in situ) PMID:10704861
- Foxc1 (forkhead box C1): (TS21, RNA in situ) PMID:14512019
- Gli1 (GLI-Kruppel family member GLI1): (TS20, RNA in situ) PMID:31638440; (TS22, immunohistochemistry) PMID:30375332
- Gli2 (GLI-Kruppel family member GLI2): (TS23, RNA in situ) PMID:22547067
- Gli3 (GLI-Kruppel family member GLI3): (TS23, RNA in situ) PMID:22547067
- Grem1 (gremlin 1, DAN family BMP antagonist): (TS23, RNA in situ) PMID:21267068; (TS22, immunohistochemistry) PMID:34878091; 1 more
- Ibsp (integrin binding sialoprotein): (TS23, RNA in situ) PMID:14512019; (TS23, RNA in situ) PMID:22547067; 4 more
- Ifitm5 (interferon induced transmembrane protein 5): (TS23, immunohistochemistry) PMID:18442316
- Ihh (Indian hedgehog): (TS23, RNA in situ) PMID:22547067
- Kmt2d (lysine (K)-specific methyltransferase 2D): (TS21, RNA in situ) PMID:31228576; (TS23, RNA in situ) PMID:31228576
- Ltv1 (LTV1 ribosome biogenesis factor): (TS23, RNA in situ) PMID:21267068
- Me2 (malic enzyme 2, NAD(+)-dependent, mitochondrial): (TS23, RNA in situ) PMID:21267068
- Mki67 (antigen identified by monoclonal antibody Ki 67): (TS21, immunohistochemistry) PMID:41492083
- Msrb3 (methionine sulfoxide reductase B3): (TS23, RNA in situ) PMID:21267068
- Msx1 (msh homeobox 1): (TS20, RNA in situ) PMID:20824629; (TS20, RNA in situ) PMID:17693062
- Msx2 (msh homeobox 2): (TS23, RNA in situ) PMID:22547067; (TS20, RNA in situ) PMID:17693062
- Mup2 (major urinary protein 2): (TS23, RNA in situ) PMID:21267068
- Myc (Myc proto-oncogene, bHLH transcription factor): (TS23, RNA in situ) PMID:21267068
- Nat10 (N-acetyltransferase 10): (TS23, RNA in situ) PMID:21267068
- Nog (noggin): (TS23, RNA in situ) PMID:22547067
- Panx3 (pannexin 3): (TS23, RNA in situ) PMID:21267068
- Pcolce2 (procollagen C-endopeptidase enhancer 2): (TS23, RNA in situ) PMID:21267068
- Penk (preproenkephalin): (TS20, RNA in situ) PMID:31638440
- Phospho1 (phosphatase, orphan 1): (TS23, RNA in situ) PMID:21267068
- Plekha2 (pleckstrin homology domain containing A2): (TS23, RNA in situ) PMID:21267068
- Ptch1 (patched 1): (TS23, RNA in situ) PMID:22547067
- Rnf144b (ring finger protein 144B): (TS23, RNA in situ) PMID:21267068
- Runx1 (runt related transcription factor 1): (TS21, RNA in situ) PMID:14516670
- Runx2 (runt related transcription factor 2): (TS23, RNA in situ) PMID:22547067; (TS21, immunohistochemistry) PMID:41492083; 9 more
- Sgms2 (sphingomyelin synthase 2): (TS23, RNA in situ) PMID:21267068
- Six2 (sine oculis-related homeobox 2): (TS20, RNA in situ) PMID:34878091; (TS21, RNA in situ) PMID:34878091
- Smad1 (SMAD family member 1): (TS23, immunohistochemistry) PMID:22547067
- Smad5 (SMAD family member 5): (TS23, immunohistochemistry) PMID:22547067
- Smad9 (SMAD family member 9): (TS23, immunohistochemistry) PMID:22547067
- Sost (sclerostin): (TS23, RNA in situ) PMID:14633986
- Sp7 (Sp7 transcription factor 7): (TS20, immunohistochemistry) PMID:34878091; (TS21, RNA in situ) PMID:29852132; 11 more
- Spire2 (spire type actin nucleation factor 2): (TS23, RNA in situ) PMID:21267068
- Spp1 (secreted phosphoprotein 1): (TS23, RNA in situ) PMID:9310332; (TS22, RNA in situ) PMID:20824629
- Tbrg1 (transforming growth factor beta regulated gene 1): (TS23, RNA in situ) PMID:21267068
- Tcf12 (transcription factor 12): (TS23, RNA in situ) PMID:34878091
- Tgfbi (transforming growth factor, beta induced): (TS23, RNA in situ) PMID:10913330; (TS20, RNA in situ) PMID:10913330
- Tnfrsf19 (tumor necrosis factor receptor superfamily, member 19): (TS23, RNA in situ) PMID:21267068
- Tnn (tenascin N): (TS23, RNA in situ) PMID:19489959
- Trip10 (thyroid hormone receptor interactor 10): (TS23, RNA in situ) PMID:21267068
- Twist1 (twist basic helix-loop-helix transcription factor 1): (TS22, RNA in situ) PMID:10704861; (TS23, RNA in situ) PMID:34878091
- Uqcr10 (ubiquinol-cytochrome c reductase, complex III subunit X): (TS23, RNA in situ) PMID:21267068
- Wdr11 (WD repeat domain 11): (TS23, RNA in situ) PMID:21267068
- Zic1 (zinc finger protein of the cerebellum 1): (TS22, RNA in situ) PMID:31351040

Structure: frontal bone primordium
Identifier: EMAPA:18017
Parent terms: is a cranium bone primordium; part of vault of skull
